Organism: Homo sapiens
Source: Enrichr library Jensen TISSUES
Set type: genes or proteins expressed in a tissue or cell type
Resource: http://tissues.jensenlab.org/

Genes (20):
- ADAD1 (adenosine deaminase domain containing 1)
- COPS7A (COP9 signalosome subunit 7A)
- MRPL13 (mitochondrial ribosomal protein L13)
- PRR34 (PRR34 long non-coding RNA)
- HTRA1 (HtrA serine peptidase 1)
- MAS1L (MAS1 proto-oncogene like, G protein-coupled receptor)
- EPHA5 (EPH receptor A5)
- PYURF (PIGY upstream open reading frame)
- PLEKHG4 (pleckstrin homology and RhoGEF domain containing G4)
- FABP9 (fatty acid binding protein 9)
- ALPP (alkaline phosphatase, placental)
- MT-CO1 (mitochondrially encoded cytochrome c oxidase I)
- RPA4 (replication protein A4)
- 18S
- PARVA (parvin alpha)
- RNF130 (ring finger protein 130)
- CLK1 (CDC like kinase 1)
- HSPD1 (heat shock protein family D (Hsp60) member 1)
- SCN8A (sodium voltage-gated channel alpha subunit 8)
- MRRF (mitochondrial ribosome recycling factor)

Gene list: Nymph
